cellular response to vascular endothelial growth factor stimulus
Macaca mulatta, Gene Ontology annotations

Any process that results in a change in state or activity of a cell (in terms of movement, secretion, enzyme production, gene expression, etc.) as a result of a vascular endothelial growth factor stimulus.

Identifier: GO:0035924
Synonyms: cellular response to vascular endothelial growth factor; cellular response to VEGF
Parent terms: is a cellular response to growth factor stimulus
Child terms with annotated genes: vascular endothelial growth factor signaling pathway (19)
Aspect: biological process
Evidence codes: IBA biological aspect of ancestor; IEA electronic annotation; ISS sequence or structural similarity

Genes annotated directly (2):
- MAPKAPK2 (MAPK activated protein kinase 2): involved in, IBA; IEA
- RAMP2 (receptor activity modifying protein 2): involved in, ISS

Genes annotated directly: involved in, IEA (21):
- DAB2IP (DAB2 interacting protein)
- SPRY2 (sprouty RTK signaling antagonist 2)
- GAS1 (growth arrest specific 1)
- PRKD1 (protein kinase D1)
- DLL4 (delta like canonical Notch ligand 4)
- SEMA6A (semaphorin 6A)
- EGR3 (early growth response 3)
- VEGFA (vascular endothelial growth factor A)
- HSPB1 (heat shock protein family B (small) member 1)
- NR4A1 (nuclear receptor subfamily 4 group A member 1)
- FLT4 (fms related receptor tyrosine kinase 4)
- SPHK1 (sphingosine kinase 1)
- GAB1 (GRB2 associated binding protein 1)
- PRKD2 (protein kinase D2)
- ANXA1 (annexin A1)
- ERN1 (endoplasmic reticulum to nucleus signaling 1)
- NOTCH1 (notch receptor 1)
- MAP2K3 (mitogen-activated protein kinase kinase 3)
- MAPK14 (mitogen-activated protein kinase 14)
- KDR (kinase insert domain receptor)
- FLT1 (fms related receptor tyrosine kinase 1)

Further genes annotated to more specific terms (14):
NRP2, VEGFC, FOXC1, MYO1C, VEGFD, RELA, PDGFRB, PIK3CA, NUS1, VEGFB, PGF, PDGFRA, PIK3CD, NRP1
